GSK3A (glycogen synthase kinase 3 alpha)
Homo sapiens, KEA3, HIPPIE library

Content: binding partners from HIPPIE

Interacting proteins (161):
ACIN1, AHDC1, AKAP9, AKT1, APP, AR, ARHGEF11, ARSG, AXIN1, AXIN2, BCL2L1, BCL3, BCLAF1, BICD1, CCT5, CHTF18, CREB1, CREM, CRYBG1, CTNNA1, CTNNB1, DDX3X, DDX5, DDX54, DEAF1,
DHX15, EBNA1BP2, EIF2B5, EIF2S2, EWSR1, FBXO42, FCGR2B, FMR1, FOXM1, FRAT1, FXR1, FXR2, G3BP1, GLI3, GLUD1, GSK3A, GSK3B, GSKIP, HDAC1, HDAC6, HNRNPK, HNRNPR, HNRNPU, HSF1, HSP90AA1,
HSP90AB1, KANK1, KHDRBS1, KIF21A, KRABD3, LRP6, LRSAM1, MAP3K11, MAPT, MARK2, MARK3, MCL1, MDN1, MYC, NBR1, NONO, PABPC1, PABPC1P2, PARP1, PKM, PLRG1, PNN, POLR3B, PPP1CA, PPP1CB,
PPP1CC, PPP1R2, PPP2CA, PPP3CB, PPP3CC, PRKACA, PRKCA, PRKCB, PRKCD, PRKCG, PRKCH, PRKCZ, PRKD3, PRKDC, PRPF40A, PSMD1, PTBP1, PUF60, PXN, RAE1, RBM25, RBM8A, RCAN1, RCAN2, RFX7,
RICTOR, RPL10, RPL11, RPL18, RPL19, RPL21, RPL32, RPL36AL, RPL4, RPL5, RPS15A, RPS20, RPS26, RPS27, RPS3A, RPS8, RRP1B, SAMHD1, SART1, SF3A1, SF3B3, SFN, SGK1, SGK3, SLC25A11,
SMAD2, SNW1, SPG21, SPICE1, SRBD1, SRPK1, SRPK2, SRRM1, SRRM2, SRSF1, SRSF3, STAT1, TALDO1, TBC1D4, TBL2, THRAP3, TNRC18, TOPORS, TRAK2, TRIM25, TRIM28, TSR1, TUBG1, TUFM, U2AF1,
U2AF2, U2SURP, VTA1, WDR33, YBX1, YWHAB, YWHAG, YWHAQ, ZC3H14, ZC3H6, ZDHHC17
